# Collagen degradation

Organism: Homo sapiens
Source: miEAA, miRPathDB Reactome mature

microRNAs (9):
- hsa-miR-126-3p
- hsa-miR-126-5p
- hsa-miR-133b
- hsa-miR-140-5p
- hsa-miR-143-3p
- hsa-miR-145-5p
- hsa-miR-203a-5p
- hsa-miR-29b-3p
- hsa-miR-451a
